Organism: Homo sapiens
Source: Enrichr library lncHUB lncRNA Co-Expression
Set type: genes whose expression correlates most with the named gene across public RNA-seq samples
Resource: https://amp.pharm.mssm.edu/lnchub/

Genes (100):
- GLMP (glycosylated lysosomal membrane protein)
- ABCD1 (ATP binding cassette subfamily D member 1)
- MFSD12 (major facilitator superfamily domain containing 12)
- SLC24A5 (solute carrier family 24 member 5)
- MC1R (melanocortin 1 receptor)
- OSTM1 (osteoclastogenesis associated transmembrane protein 1)
- MITF (melanocyte inducing transcription factor)
- CEP295NL (CEP295 N-terminal like)
- PLOD3 (procollagen-lysine,2-oxoglutarate 5-dioxygenase 3)
- MAD2L1BP (MAD2L1 binding protein)
- MAD1L1 (mitotic arrest deficient 1 like 1)
- RANBP10 (RAN binding protein 10)
- IRF4 (interferon regulatory factor 4)
- PRDM7 (PR/SET domain 7)
- PMEL (premelanosome protein)
- ENTHD1 (ENTH domain containing 1)
- TTYH3 (tweety family member 3)
- CDC16 (cell division cycle 16)
- SPACA3 (sperm acrosome associated 3)
- CABLES1 (Cdk5 and Abl enzyme substrate 1)
- IGSF8 (immunoglobulin superfamily member 8)
- BIRC7 (baculoviral IAP repeat containing 7)
- CLCN7 (Cl-/H+ antiporter 7)
- PIGF (phosphatidylinositol glycan anchor biosynthesis class F)
- EN2 (engrailed homeobox 2)
- RHOQ (ras homolog family member Q)
- FARP2 (FERM, ARH/RhoGEF and pleckstrin domain protein 2)
- CHCHD6 (coiled-coil-helix-coiled-coil-helix domain containing 6)
- PLXNC1 (plexin C1)
- C10orf90 (chromosome 10 open reading frame 90)
- TDRD3 (tudor domain containing 3)
- FMN1 (formin 1)
- SOX10 (SRY-box transcription factor 10)
- SLC6A15 (solute carrier family 6 member 15)
- VPS33B (VPS33B late endosome and lysosome associated)
- ITPKB (inositol-trisphosphate 3-kinase B)
- TP53TG3E (TP53 target 3 family member E)
- MYO5A (myosin VA)
- CAPN3 (calpain 3)
- ATP10A (ATPase phospholipid transporting 10A (putative))
- BACE2 (beta-secretase 2)
- TSPAN10 (tetraspanin 10)
- ST3GAL6 (ST3 beta-galactoside alpha-2,3-sialyltransferase 6)
- TFAP2A (transcription factor AP-2 alpha)
- TP53TG3B (TP53 target 3B)
- GPR143 (G protein-coupled receptor 143)
- WIPI1 (WD repeat domain, phosphoinositide interacting 1)
- ANXA5 (annexin A5)
- MMP17 (matrix metallopeptidase 17)
- EMP3 (epithelial membrane protein 3 (MAM blood group))
- ABL2 (ABL proto-oncogene 2, non-receptor tyrosine kinase)
- PRKD3 (protein kinase D3)
- OCA2 (OCA2 melanosomal transmembrane protein)
- PRAME (PRAME nuclear receptor transcriptional regulator)
- SAMM50 (SAMM50 sorting and assembly machinery component)
- GPR137B (G protein-coupled receptor 137B)
- PSEN2 (presenilin 2)
- TRIM63 (tripartite motif containing 63)
- AMMECR1L (AMMECR1 like)
- QPCT (glutaminyl-peptide cyclotransferase)
- TP53TG3 (TP53 target 3)
- SDCBP (syndecan binding protein)
- ARSG (arylsulfatase G)
- CDK2 (cyclin dependent kinase 2)
- SLC45A2 (solute carrier family 45 member 2)
- VAT1 (vesicle amine transport 1)
- DHX33 (DEAH-box helicase 33)
- TP53TG3D (TP53 target 3D)
- OR2C3 (olfactory receptor family 2 subfamily C member 3)
- LZTS1 (leucine zipper tumor suppressor 1)
- RAB38 (RAB38, member RAS oncogene family)
- TRPM1 (transient receptor potential cation channel subfamily M member 1)
- TYR (tyrosinase)
- GYPC (glycophorin C (Gerbich blood group))
- UCN2 (urocortin 2)
- TBC1D7 (TBC1 domain family member 7)
- ETV5 (ETS variant transcription factor 5)
- PARVB (parvin beta)
- ALX1 (ALX homeobox 1)
- STXBP1 (syntaxin binding protein 1)
- KCNAB2 (potassium voltage-gated channel subfamily A regulatory beta subunit 2)
- CD63 (CD63 molecule)
- RUNX3 (RUNX family transcription factor 3)
- MLANA (melan-A)
- FAM209A (family with sequence similarity 209 member A)
- TP53TG3F (TP53 target 3 family member F)
- TEKTIP1 (tektin bundle interacting protein 1)
- PIK3CD (phosphatidylinositol-4,5-bisphosphate 3-kinase catalytic subunit delta)
- BIN3 (bridging integrator 3)
- TP53TG3C (TP53 target 3C)
- CA14 (carbonic anhydrase 14)
- STX7 (syntaxin 7)
- HPS4 (HPS4 biogenesis of lysosomal organelles complex 3 subunit 2)
- CYTH3 (cytohesin 3)
- ACOT7 (acyl-CoA thioesterase 7)
- MYEF2 (myelin expression factor 2)
- SLC27A3 (solute carrier family 27 member 3)
- TRPV2 (transient receptor potential cation channel subfamily V member 2)
- AP1S2 (adaptor related protein complex 1 subunit sigma 2)
- SNCA (synuclein alpha)

Set: LINC01318
